GO term: synaptic vesicle protein transport vesicle
Species: Mus musculus
Database: Gene Ontology annotations
Description: A cytoplasmic vesicle composed of both tubulovesicular and clear core vesicles that transport synaptic vesicle-associated proteins. Proteins carried by synaptic vesicle protein transport vesicles (STVs) include synaptophysin, synapsin Ia, synaptotagmin and synaptobrevin/vesicle-associated membrane protein 2 (VAMP2). STVs are packaged via the trans-Golgi network before being transported through the axon.
Identifier: GO:0097547
Synonyms: STV
Parent terms: is a cytoplasmic vesicle
Aspect: cellular component
Evidence codes: ISO sequence orthology

Genes annotated directly (1):
- Vamp2 (vesicle-associated membrane protein 2): located in, ISO
